Organism: Homo sapiens
Source: miEAA, NPInter precursor

microRNAs (1):
- hsa-mir-194-2

microRNA set: PPA1
